positive regulation of heterotypic cell-cell adhesion
Rattus norvegicus, Gene Ontology annotations

Any process that activates or increases the frequency, rate, or extent of heterotypic cell-cell adhesion.

Identifier: GO:0034116
Parent terms: is a positive regulation of cell-cell adhesion; is a regulation of heterotypic cell-cell adhesion
Regulates: positively regulates heterotypic cell-cell adhesion
Aspect: biological process
Evidence codes: IBA biological aspect of ancestor; IEA electronic annotation; IMP mutant phenotype; ISO sequence orthology

Genes annotated directly (5):
- Alox15 (arachidonate 15-lipoxygenase): involved in, IMP PMID:15576842
- Bmp7 (bone morphogenetic protein 7): involved in, IEA; ISO
- Fga (fibrinogen alpha chain): involved in, IBA; ISO
- Fgb (fibrinogen beta chain): involved in, IEA; ISO
- Tnf (tumor necrosis factor): involved in, IEA; ISO

Genes annotated directly: involved in, ISO (7):
Il1b, Lck, Skap1, Fgg, Ager, Gcnt2, Cd44
